# Hif1a

Organism: Rattus norvegicus
Source: miEAA, TransmiR Transcription factors precursor

microRNAs (3):
rno-mir-322-1, rno-mir-9a-1, rno-mir-9a-3
